Organism: Homo sapiens
Source: Rat Genome Database disease ontology annotations
Evidence codes: EXP inferred from experiment; IAGP association of genotype and phenotype; IDA direct assay; IEP expression pattern; ISO sequence orthology

Genes annotated directly (19):
- ACSS2 (acyl-CoA synthetase short chain family member 2): IEP PMID:29885404
- CPT1A (carnitine palmitoyltransferase 1A): IEP PMID:29885404
- ESR1 (estrogen receptor 1): IEP PMID:18285421
- GAPDH (glyceraldehyde-3-phosphate dehydrogenase): IEP PMID:29885404
- GLS (glutaminase): IEP PMID:29885404
- HES1 (hes family bHLH transcription factor 1): EXP from CTD PMID:20038814
- JAG2 (jagged canonical Notch ligand 2): EXP from CTD PMID:20038814
- MMP3 (matrix metallopeptidase 3): treatment, ISO PMID:23035046
- MMP9 (matrix metallopeptidase 9): IEP PMID:18760908
- NOS3 (nitric oxide synthase 3): IEP PMID:11306434
- PKM (pyruvate kinase M1/2): EXP from CTD PMID:32078667
- RICTOR (RPTOR independent companion of MTOR complex 2): IEP PMID:29885404
- SLC16A1 (solute carrier family 16 member 1): IEP PMID:29885404
- SRF (serum response factor): IDA PMID:12654640; IEP PMID:12654640
- STAT1 (signal transducer and activator of transcription 1): IEP PMID:15994429
- STAT3 (signal transducer and activator of transcription 3): IEP PMID:15994429
- TSC1 (TSC complex subunit 1): EXP from CTD PMID:32078667; IAGP from ClinVar; IAGP from OMIM; 8 more
- TSC2 (TSC complex subunit 2): EXP from CTD PMID:32078667; IAGP from ClinVar; IAGP from OMIM; 21 more
- VEGFD (vascular endothelial growth factor D): EXP from CTD PMID:20038814

Disease: lymphangioleiomyomatosis
A lung disease that is characterized by progressive cystic destruction of the lung and lymphatic abnormalities, frequently associated with renal angiomyolipomas.
Identifier: DOID:3319
Synonyms: LAM; lung lymphangioleiomyomatosis; lymphangioleiomyomatoses; lymphangiomyomatoses; lymphangiomyomatosis; pulmonary lymphangioleiomyomatosis
Parent terms: is a perivascular epithelioid cell tumor; is a lung disease; is a Lymphangiomyoma
